Organism: Drosophila melanogaster
Source: FlyBase phenotype annotations (phenotypic class, or the anatomical structure affected)

Genes whose perturbation gives this phenotype (1):
- Poxn (Pox neuro): Poxn<70> PMID:11277402

Phenotype: abdominal 1 v'es2 neuron
Any v'es2 neuron (FBbt:00002050) that has its soma located in some larval abdominal segment 1 (FBbt:00001748).
Identifier: FBbt:00002509
Parent terms: is a larval abdominal 1 neuron; is a v'es2 neuron
